neuron fate specification (GO:0048665)
Danio rerio, FishEnrichr library GO Biological Process 2018

Set type: genes annotated to a Gene Ontology biological process

Genes (27):
dcc dlx3b dlx4b drd4a evx1 evx2 fgf19 fgf3 fgf8a gli1 isl1a isl2a lhx3 lhx4 lhx9 mib1 mnx1 mnx2a mnx2b ntn1a olig2 prdm12b shha smo tbx2b
ved zc4h2
